Organism: Homo sapiens
Source: Enrichr library lncHUB lncRNA Co-Expression
Set type: genes whose expression correlates most with the named gene across public RNA-seq samples
Resource: https://amp.pharm.mssm.edu/lnchub/

Genes (100):
- ACTL6B (actin like 6B)
- ADAM22 (ADAM metallopeptidase domain 22)
- ALKBH2 (alkB homolog 2, alpha-ketoglutarate dependent dioxygenase)
- ANO7 (anoctamin 7)
- APRT (adenine phosphoribosyltransferase)
- ASIC1 (acid sensing ion channel subunit 1)
- ASIC4 (acid sensing ion channel subunit family member 4)
- ATAT1 (alpha tubulin acetyltransferase 1)
- ATCAY (ATCAY kinesin light chain interacting caytaxin)
- C19orf48P (chromosome 19 open reading frame 48, pseudogene)
- CACNG2 (calcium voltage-gated channel auxiliary subunit gamma 2)
- CDK19 (cyclin dependent kinase 19)
- CHADL (chondroadherin like)
- CMTM5 (CKLF like MARVEL transmembrane domain containing 5)
- COX16 (cytochrome c oxidase assembly factor COX16)
- CSPG5 (chondroitin sulfate proteoglycan 5)
- CTU2 (cytosolic thiouridylase subunit 2)
- CUEDC2 (CUE domain containing 2)
- DEAF1 (DEAF1 transcription factor)
- DHPS (deoxyhypusine synthase)
- DNLZ (DNL-type zinc finger)
- DPYSL4 (dihydropyrimidinase like 4)
- ECSIT (ECSIT signaling integrator)
- EIF2B4 (eukaryotic translation initiation factor 2B subunit delta)
- FGFBP3 (fibroblast growth factor binding protein 3)
- FMC1 (formation of mitochondrial complex V assembly factor 1)
- FXYD6 (FXYD domain containing ion transport regulator 6)
- GDAP1L1 (ganglioside induced differentiation associated protein 1 like 1)
- GRIK2 (glutamate ionotropic receptor kainate type subunit 2)
- GTF3C6 (general transcription factor IIIC subunit 6)
- H2AC25 (H2A clustered histone 25)
- HIP1R (huntingtin interacting protein 1 related)
- HOXB13 (homeobox B13)
- HYPK (huntingtin interacting protein K)
- KLK3 (kallikrein related peptidase 3)
- LBHD1 (LBH domain containing 1)
- LENG9 (leukocyte receptor cluster member 9)
- LRRTM3 (leucine rich repeat transmembrane neuronal 3)
- LY6G5C (lymphocyte antigen 6 family member G5C)
- MAZ (MYC associated zinc finger protein)
- MBLAC1 (metallo-beta-lactamase domain containing 1)
- MLST8 (MTOR associated protein MLST8)
- MYT1 (myelin transcription factor 1)
- NFKBIL1 (NFKB inhibitor like 1)
- NLGN3 (neuroligin 3)
- NPDC1 (neural proliferation, differentiation and control 1)
- NPPA (natriuretic peptide A)
- NSMCE1 (NSE1 component of SMC5/6 complex)
- OLIG1 (oligodendrocyte transcription factor 1)
- PANO1 (proapoptotic nucleolar protein 1)
- PDE9A (phosphodiesterase 9A)
- PHF21B (PHD finger protein 21B)
- PIN1 (peptidylprolyl cis/trans isomerase, NIMA-interacting 1)
- PLPPR1 (phospholipid phosphatase related 1)
- PLPPR2 (phospholipid phosphatase related 2)
- PODXL2 (podocalyxin like 2)
- PPM1E (protein phosphatase, Mg2+/Mn2+ dependent 1E)
- PRAC1 (PRAC1 small nuclear protein)
- PRAC2 (PRAC2 small nuclear protein)
- PRR3 (proline rich 3)
- RGR (retinal G protein coupled receptor)
- RNASEH2C (ribonuclease H2 subunit C)
- RPL13 (ribosomal protein L13)
- RPL36 (ribosomal protein L36)
- RPL37A (ribosomal protein L37a)
- RPP25L (ribonuclease P/MRP subunit p25 like)
- RPS15 (ribosomal protein S15)
- RTP5 (receptor transporter protein 5 (putative))
- RWDD2A (RWD domain containing 2A)
- SAPCD2 (suppressor APC domain containing 2)
- SEZ6L (seizure related 6 homolog like)
- SHC3 (SHC adaptor protein 3)
- SLC17A8 (solute carrier family 17 member 8)
- SLC35F1 (solute carrier family 35 member F1)
- SMDT1 (single-pass membrane protein with aspartate rich tail 1)
- SMIM18 (small integral membrane protein 18)
- SNTG1 (syntrophin gamma 1)
- SOX8 (SRY-box transcription factor 8)
- SPOUT1 (SPOUT domain containing methyltransferase 1)
- SPRN (shadow of prion protein)
- SS18L2 (SS18 like 2)
- SYNJ2BP-COX16 (SYNJ2BP-COX16 readthrough)
- TFPT (TCF3 fusion partner)
- THOP1 (thimet oligopeptidase 1)
- THYN1 (thymocyte nuclear protein 1)
- TIMM13 (translocase of inner mitochondrial membrane 13)
- TMEM121B (transmembrane protein 121B)
- TMSB15A (thymosin beta 15A)
- TNR (tenascin R)
- TRIM67 (tripartite motif containing 67)
- UQCC3 (ubiquinol-cytochrome c reductase complex assembly factor 3)
- USE1 (unconventional SNARE in the ER 1)
- VPS26B (VPS26 retromer complex component B)
- VPS51 (VPS51 subunit of GARP complex)
- WSCD1 (WSC domain sialate O sulfotransferase 1)
- YBEY (ybeY metalloendoribonuclease)
- YJU2 (YJU2 splicing factor homolog)
- ZDHHC22 (zDHHC palmitoyltransferase 22)
- ZNF32 (zinc finger protein 32)
- ZNF821 (zinc finger protein 821)

Gene list: LINC01623
